GO term: proline transport
Species: Mus musculus
Database: Gene Ontology annotations
Description: The directed movement of proline, pyrrolidine-2-carboxylic acid, into, out of or within a cell, or between cells, by means of some agent such as a transporter or pore.
Identifier: GO:0015824
Parent terms: is a neutral amino acid transport; is a L-amino acid transport
Child terms with annotated genes: L-proline transmembrane transport (3)
Aspect: biological process
Evidence codes: IBA biological aspect of ancestor; IDA direct assay; IEA electronic annotation; IMP mutant phenotype; ISO sequence orthology; ISS sequence or structural similarity

Genes annotated directly (12):
- Slc38a2 (solute carrier family 38, member 2): involved in, IMP PMID:34406367
- Slc6a20a (solute carrier family 6 (neurotransmitter transporter), member 20A): involved in, ISO
- Slc36a4 (solute carrier family 36 (proton/amino acid symporter), member 4): involved in, ISO
- Slc1a4 (solute carrier family 1 (glutamate/neutral amino acid transporter), member 4): involved in, IEA; ISO
- Slc6a15 (solute carrier family 6 (neurotransmitter transporter), member 15): involved in, IDA PMID:17931606
- Slc6a20b (solute carrier family 6 (neurotransmitter transporter), member 20B): involved in, ISO
- Slc7a5 (solute carrier family 7 (cationic amino acid transporter, y+ system), member 5): involved in, IEA; ISO
- Slc6a7 (solute carrier family 6 (neurotransmitter transporter, L-proline), member 7): involved in, ISS; IBA; ISO; IEA
- Slc36a1 (solute carrier family 36 (proton/amino acid symporter), member 1): acts upstream of or within, IDA PMID:11959859
- Slc3a2 (solute carrier family 3 (activators of dibasic and neutral amino acid transport), member 2): involved in, IEA; ISO
- Slc6a17 (solute carrier family 6 (neurotransmitter transporter), member 17): involved in, ISS; IBA; ISO; IEA
- Slc36a2 (solute carrier family 36 (proton/amino acid symporter), member 2): acts upstream of or within, IDA PMID:11959859
